SGSM2
Homo sapiens, miEAA, miRTarBase mature

microRNAs (44):
hsa-miR-363-5p hsa-miR-616-5p hsa-miR-650 hsa-miR-6842-5p hsa-miR-6888-3p hsa-miR-30c-1-3p hsa-miR-6878-5p hsa-miR-3929 hsa-miR-940 hsa-miR-6808-5p hsa-miR-4443 hsa-miR-8085 hsa-miR-661 hsa-miR-1827 hsa-miR-371a-5p hsa-miR-6731-5p hsa-miR-6752-5p hsa-miR-373-5p hsa-miR-7160-5p hsa-miR-371b-5p hsa-miR-3613-3p hsa-miR-4651 hsa-miR-372-5p hsa-miR-6788-5p hsa-miR-4524a-3p
hsa-miR-6893-5p hsa-miR-7847-3p hsa-miR-6880-5p hsa-miR-665 hsa-miR-6510-3p hsa-miR-3120-5p hsa-miR-7110-5p hsa-miR-3664-5p hsa-miR-6500-3p hsa-miR-608 hsa-miR-4522 hsa-miR-3192-5p hsa-miR-4478 hsa-miR-4649-3p hsa-miR-30c-2-3p hsa-miR-34b-3p hsa-miR-3614-5p hsa-miR-6745 hsa-miR-3612
